Organism: Pan paniscus
Source: singleCellBase
Tissue: Brain

Markers, PMID 32424074 (22):
PCP4, PDGFRA, FERMT1, COL9A1, CSPG4, GAD1, PTPRZ1, TAC1, SLC17A7, MOBP, TIAM1, SMOC1, GPR17, MBP, NEU4, MOG, DSCAM, VCAN, SDC3, APOD, GPNMB, BCAN

Markers, PMID 32424074 (22):
CLDND1 MOG CNTN2 TMEM144 DBNDD2 TF TIAM1 MOBP QDPR CLDN11 MBP GAD2 RELN SPP1 NEUROD1 PPP1R14A CNP MAG APOD PLP1 PCP4 SLC17A7

Cell type: Oligodendrocytes, Brain
Subtypes: Oligodendrocyte progenitors
Papers: Single-cell-resolution transcriptome map of Human, chimpanzee, bonobo, and macaque brains
